Organism: Homo sapiens
Source: miEAA, NPInter mature

microRNAs (5):
- hsa-miR-326
- hsa-miR-330-3p
- hsa-miR-382-5p
- hsa-miR-4458
- hsa-miR-4500

microRNA set: NONHSAG037372
